# WAY-631011

Organism: Homo sapiens
Source: Probes & Drugs

Targets (4):
- ALDH1A1 (aldehyde dehydrogenase 1 family member A1): biochemical pActivity 4.45
- AMPC: biochemical pActivity 5.6
- LMNA (lamin A/C): biochemical pActivity 4.45
- TGR: biochemical pActivity 5.0
